Gene list: EGFR
Organism: Homo sapiens
Source: Harmonizome dataset PhosphoSitePlus Substrates of Kinases
Set type: kinase
Association: substrate-kinase associations from low-throughput or high-throughput phosphoproteomics data
Measurement: association by data aggregation
epidermal growth factor receptor. The protein encoded by this gene is a transmembrane glycoprotein that is a member of the protein kinase superfamily. This protein is a receptor for members of the epidermal growth factor family. EGFR is a cell surface protein that binds to epidermal growth factor. Binding of the protein to a ligand induces receptor dimerization and tyrosine autophosphorylation and leads to cell proliferation. Mutations in this gene are associated with lung cancer. Multiple alternatively spliced transcript variants that encode different protein isoforms have been found for this gene. [provided by RefSeq, Jul 2010] (NCBI Entrez Gene Database, 1956)
Link: http://www.ncbi.nlm.nih.gov/gene/1956

Genes (35):
PIP5K1C, PDP1, KCNJ4, CTNNB1, ASAP3, CCDC50, ARHGAP35, LYN, KCND3, AGO2, BECN1, EGFR, EZR, ATM, PTPN1, PCNA, KCNN1, GPRC5A, SHC1, SHC3, EPB41, PLD2, EPS15, LRRK1, TLR3,
VAV2, GSTP1, CBL, PPP2CA, HDAC6, ANXA1, PLCG1, PTK2, GAB1, RGS16
